# regulation of synaptic assembly at neuromuscular junction (GO:0008582)

Organism: Homo sapiens
Source: miEAA, GO Annotations indirect mature

microRNAs (16):
hsa-miR-126-5p hsa-miR-148a-3p hsa-miR-15b-5p hsa-miR-17-5p hsa-miR-183-5p hsa-miR-196a-5p hsa-miR-21-5p hsa-miR-377-3p hsa-miR-4742-3p hsa-miR-4795-3p hsa-miR-487a-3p hsa-miR-493-3p hsa-miR-496 hsa-miR-606 hsa-miR-6083 hsa-miR-92a-3p
